Organism: Mus musculus
Source: Gene Ontology annotations
Aspect: molecular function
Evidence codes: IBA biological aspect of ancestor; IDA direct assay; IEA electronic annotation; IMP mutant phenotype; ISO sequence orthology; ISS sequence or structural similarity; NAS non-traceable author statement

Genes annotated directly (5):
- Ppp3cb: enables, IMP (has input UniProtKB:Q2PQA9; occurs in type B pancreatic cell) PMID:11978799; IEA; IBA; ISO
- Ppp3ca: enables, IDA PMID:26794871; IEA; ISS; IBA; 1 more
- Ppm1a: enables, IEA; ISO
- Ppp3cc: enables, IEA; IBA; ISO
- Ppm1f: enables, ISS; IEA; ISO

Complexes and other annotated entities (7):
- Calcineurin-Calmodulin complex, alpha-R1 variant: enables, IDA PMID:26794871
- Calcineurin-Calmodulin-AKAP5 complex, alpha-R1 variant: enables, NAS PMID:17640527
- Calcineurin-Calmodulin-AKAP5 complex, alpha-R2 variant: enables, NAS PMID:17640527
- Calcineurin-Calmodulin-AKAP5 complex, beta-R1 variant: enables, NAS PMID:17640527
- Calcineurin-Calmodulin-AKAP5 complex, beta-R2 variant: enables, NAS PMID:17640527
- Calcineurin-Calmodulin-AKAP5 complex, gamma-R1 variant: enables, NAS PMID:17640527
- Calcineurin-Calmodulin-AKAP5 complex, gamma-R2 variant: enables, NAS PMID:17640527

GO term: calmodulin-dependent protein phosphatase activity
Catalysis of the reaction: protein serine/threonine phosphate + H2O = protein serine/threonine + phosphate, dependent on the presence of calcium-bound calmodulin.
Identifier: GO:0033192
Synonyms: calcium- and calmodulin-dependent protein phosphatase activity; calcium/calmodulin-dependent protein phosphatase activity
Parent terms: is a calcium-dependent protein serine/threonine phosphatase activity
